Organism: Mus musculus
Source: Gene Ontology annotations
Aspect: biological process
Evidence codes: IEA electronic annotation; ISO sequence orthology

Genes annotated directly (1):
- Egr1 (early growth response 1): involved in, IEA; ISO

Further genes annotated to more specific terms (135):
- Ahrr (aryl-hydrocarbon receptor repressor)
- Aimp2 (aminoacyl tRNA synthetase complex-interacting multifunctional protein 2)
- Amer1 (APC membrane recruitment 1)
- Angpt1 (angiopoietin 1)
- Arnt (aryl hydrocarbon receptor nuclear translocator)
- Arrb1 (arrestin, beta 1)
- Arrdc3 (arrestin domain containing 3)
- Arrdc4 (arrestin domain containing 4)
- Axin1 (axin 1)
- Bcl10 (B cell leukemia/lymphoma 10)
- Birc2 (baculoviral IAP repeat-containing 2)
- Birc3 (baculoviral IAP repeat-containing 3)
- Birc5 (baculoviral IAP repeat-containing 5)
- Birc7 (baculoviral IAP repeat-containing 7)
- Bmi1 (Bmi1 proto-oncogene, polycomb ring finger)
- Cav1 (caveolin 1, caveolae protein)
- Cblb (Cbl proto-oncogene b)
- Cd300ld3 (CD300 molecule like family member D3)
- Cdc14b (CDC14 cell division cycle 14B)
- Cdc20 (cell division cycle 20)
- Cdk5rap3 (CDK5 regulatory subunit associated protein 3)
- Cdkn2a (cyclin dependent kinase inhibitor 2A)
- Chfr (checkpoint with forkhead and ring finger domains)
- Commd1 (COMM domain containing 1)
- Cry1 (cryptochrome circadian regulator 1)
- Cul3 (cullin 3)
- Dcun1d1 (defective in cullin neddylation 1 domain containing 1)
- Dcun1d2 (defective in cullin neddylation 1 domain containing 2)
- Dcun1d3 (defective in cullin neddylation 1 domain containing 3)
- Dcun1d4 (defective in cullin neddylation 1 domain containing 4)
- Dcun1d5 (defective in cullin neddylation 1 domain containing 5)
- Ddx3x (DEAD box helicase 3, X-linked)
- Derl1 (Der1-like domain family, member 1)
- Dnaja3 (DnaJ heat shock protein family (Hsp40) member A3)
- Dnajb2 (DnaJ heat shock protein family (Hsp40) member B2)
- Fam107a (family with sequence similarity 107, member A)
- Fam170a (family with sequence similarity 170, member A)
- Fanci (Fanconi anemia, complementation group I)
- Fancm (Fanconi anemia, complementation group M)
- Fbxo33 (F-box protein 33)
- Fbxo4 (F-box protein 4)
- Fbxw7 (F-box and WD-40 domain protein 7)
- Fgfr3 (fibroblast growth factor receptor 3)
- Fzr1 (fizzy and cell division cycle 20 related 1)
- Gabarap (gamma-aminobutyric acid receptor associated protein)
- Gnl3 (guanine nucleotide binding protein nucleolar 3)
- Gsk3a (glycogen synthase kinase 3 alpha)
- Gsk3b (glycogen synthase kinase 3 beta)
- Hamp (hepcidin antimicrobial peptide)
- Hamp2 (hepcidin antimicrobial peptide 2)
- Hdac3 (histone deacetylase 3)
- Hdac4 (histone deacetylase 4)
- Hspa5 (heat shock protein family A (Hsp70) member 5)
- Hspbp1 (HSPA (heat shock 70kDa) binding protein, cytoplasmic cochaperone 1)
- Huwe1 (HECT, UBA and WWE domain containing 1)
- Inava (innate immunity activator)
- Kctd10 (potassium channel tetramerisation domain containing 10)
- Kdm1a (lysine (K)-specific demethylase 1A)
- Klhl40 (kelch-like 40)
- Laptm5 (lysosomal-associated protein transmembrane 5)
- Lrrk2 (leucine-rich repeat kinase 2)
- Mapk15 (mitogen-activated protein kinase 15)
- Mapk8 (mitogen-activated protein kinase 8)
- Mapk9 (mitogen-activated protein kinase 9)
- Marchf7 (membrane associated ring-CH-type finger 7)
- Mastl (microtubule associated serine/threonine kinase-like)
- Mta1 (metastasis associated 1)
- Mul1 (mitochondrial ubiquitin ligase activator of NFKB 1)
- Mycbp2 (MYC binding protein 2, E3 ubiquitin protein ligase)
- Ndfip1 (Nedd4 family interacting protein 1)
- Ndfip2 (Nedd4 family interacting protein 2)
- Ngf (nerve growth factor)
- Nhlrc1 (NHL repeat containing 1)
- Nmi (N-myc (and STAT) interactor)
- Nod2 (nucleotide-binding oligomerization domain containing 2)
- Nop53 (NOP53 ribosome biogenesis factor)
- Npm1 (nucleophosmin 1)
- Nscme3l (NSE3 homolog, SMC5-SMC6 complex component like)
- Nsmce3 (NSE3 homolog, SMC5-SMC6 complex component)
- Paxip1 (PAX interacting (with transcription-activation domain) protein 1)
- Pdcd6 (programmed cell death 6)
- Pef1 (penta-EF hand domain containing 1)
- Peli1 (pellino 1)
- Phf23 (PHD finger protein 23)
- Pias1 (protein inhibitor of activated STAT 1)
- Pias3 (protein inhibitor of activated STAT 3)
- Pias4 (protein inhibitor of activated STAT 4)
- Prickle1 (prickle planar cell polarity protein 1)
- Prkn (parkin RBR E3 ubiquitin protein ligase)
- Psmd10 (proteasome (prosome, macropain) 26S subunit, non-ATPase, 10)
- Ptpn22 (protein tyrosine phosphatase, non-receptor type 22 (lymphoid))
- Pttg1ip (pituitary tumor-transforming 1 interacting protein)
- Rasd2 (RASD family, member 2)
- Rassf1 (Ras association (RalGDS/AF-6) domain family member 1)
- Rassf5 (Ras association (RalGDS/AF-6) domain family member 5)
- Rbx1 (ring-box 1)
- Rchy1 (ring finger and CHY zinc finger domain containing 1)
- Ripk2 (receptor (TNFRSF)-interacting serine-threonine kinase 2)
- Rnf111 (ring finger protein 111)
- Rnf180 (ring finger protein 180)
- Rnf40 (ring finger protein 40)
- Rps2 (ribosomal protein S2)
- Rwdd3 (RWD domain containing 3)
- Sae1 (SUMO1 activating enzyme subunit 1)
- Senp2 (SUMO/sentrin specific peptidase 2)
- Septin4 (septin 4)
- Skp2 (S-phase kinase-associated protein 2)
- Sphk1 (sphingosine kinase 1)
- Sprtn (SprT-like N-terminal domain)
- Spsb4 (splA/ryanodine receptor domain and SOCS box containing 4)
- Stub1 (STIP1 homology and U-Box containing protein 1)
- Tank (TRAF family member-associated Nf-kappa B activator)
- Tbc1d7 (TBC1 domain family, member 7)
- Ticam1 (TIR domain containing adaptor molecule 1)
- Tm9sf5 (transmembrane 9 superfamily member 5)
- Tnip1 (TNFAIP3 interacting protein 1)
- Tollip (toll interacting protein)
- Traf7 (TNF receptor-associated factor 7)
- Trib3 (tribbles pseudokinase 3)
- Tsg101 (tumor susceptibility gene 101)
- Tspyl5 (testis-specific protein, Y-encoded-like 5)
- Uba2 (ubiquitin-like modifier activating enzyme 2)
- Ubb (ubiquitin B)
- Ube2d1 (ubiquitin-conjugating enzyme E2D 1)
- Ube2n (ubiquitin-conjugating enzyme E2N)
- Ube2s (ubiquitin-conjugating enzyme E2S)
- Ube2v1 (ubiquitin-conjugating enzyme E2 variant 1)
- Ube2v2 (ubiquitin-conjugating enzyme E2 variant 2)
- Ube3a (ubiquitin protein ligase E3A)
- Ubqln1 (ubiquilin 1)
- Vcp (valosin containing protein)
- Wbp1l (WW domain binding protein 1 like)
- Wfs1 (wolframin ER transmembrane glycoprotein)
- Xiap (X-linked inhibitor of apoptosis)
- Zc3h12a (zinc finger CCCH type containing 12A)

GO term: positive regulation of post-translational protein modification
Any process that activates or increases the frequency, rate or extent of post-translational protein modification.
Identifier: GO:1901875
Synonyms: activation of post-translational amino acid modification; activation of post-translational modification; activation of posttranslational amino acid modification; activation of posttranslational modification; activation of posttranslational protein modification; activation of PTM
Parent terms: is a positive regulation of protein modification process; is a regulation of post-translational protein modification
Regulates: positively regulates post-translational protein modification
Child terms with annotated genes: positive regulation of protein modification by small protein conjugation or removal (135)
